FOXH1 (forkhead box H1)
Homo sapiens, ChEA3 tissue library, adipose

Content: genes co-expressed with the factor in samples of this tissue

Co-expressed genes (300):
LDLRAD2, PARP2, TBP, RP11-298I3.5, IQCK, APOD, PNN, CCDC174, OARD1, HTATSF1, CZIB, PCDHAC1, NEK3, LMO2, RAB7A, RBM25, ADAT2, NOSTRIN, SLC48A1, ZNF135, CTD-2027I19.2, NASP, ZC4H2, SLC24A2, CCDC59,
ERMARD, TDRP, CIRSR, DNAJC7, EIF5B, LUC7L, NBR2, RP11-157G21.2, RNF214, CRYGS, ACYP1, C19orf18, CIART, ANKHD1-EIF4EBP3, ZNF684, NGDN, CSNK2A2, MICOS10, TSR2, PRPF38B, MTCYBP29, NUCLEOLIN, ARL2-SNX15, NOL7, RP11-309L24.6,
PRPF3, ADCY1, BRAP, MPHOSPH10, ZNF700, UPF3B, EBAG9, R3HDM1, RP11-351I24.3, ZNF711, CCL14, RPS25, SNRNP35, RP11-325O24.5, CIDEB, CSTF3, ZSCAN9, ERG, CENATAC, AMY2B, VIP, RPL31, SETD6, SUPT7L, GOLGA8S,
ERCC5, CDADC1, PPP1R3E, NANOS1, TCERG1, POGZ, HABP4, CEBPG, COPS7B, CEP95, RHOJ, QTMAN, HNRNPH3, OCLM, CXCL14, NSRP1, MRFAP1L1, CFAP36, GOLGA6L9, PSMC1, YY1AP1, SRRM1, MPHOSPH8, PJVK, CCNI,
VCX3B, RSRC2, ZDHHC6, PCDHAC2, MSANTD2, CTD-2006C1.13, ZRSR2, TAL1, RP11-693N9.2, RP11-928F19.3, PEA15, OSGEP, SLTM, ZSCAN16, RBM6, UACA, GOLGA6L5P, SEC61A2, F8A1, GLOD4, LALBA, LUC7L3, MBD4, MRNIP, CWC25,
RBM34, TSPAN12, POLR3F, CFAP298, ZNF134, IGSF10, SAP130, OR11H1, DMTF1, TARBP1, PHF11, CDK5RAP3, MTRNR2L11, CES1P1, MFAP4, ZNF384, KRABD4, RBBP6, RBM26, ZNF677, AL023875.1, RBP7, RBM17, MOB3B, WBP4,
RET, UPF3A, CCDC191, RP4-756H11.5, LIMA1, CDC16, ZNF789, USPL1, YTHDC1, GNAS, HIGD1B, AHCYL1, ZNF662, PROSER1, NCOA6, EXOSC10, CFAP44, ZNF682, PHACTR4, SLC6A16, SNRPA1, CDRT4, RPL22, UBE2A, MT-ND6,
VPS29, EYA2, ZNF211, GOLGA8J, DNAJC19, PLA2G2A, GGNBP2, MYCT1, CFDP1, SLC5A2, CYP4V2, MLLT10, ZNF177, RP11-163E9.2, EMCN, HNRNPD, FBXL7, SPDYE21, SYTL4, BHLHE41, MTND2P6, CHRAC1, TRIM52, LRIT3, AC133644.3,
H2AZ2, MTCP1, XRCC1, ZNF195, PHF21A, KLHDC7B, ANAPC4, ZNF182, RP11-113D19.9, GCNA, NR2C1, THOC1, PSME3IP1, GOLGA6L4, CSTA, IL18BP, MT-ND4L, ZNF600, RP11-468E2.1, RRAGB, GPATCH4, RPAIN, ZMYM6, GMFG, MFAP1P1,
RP4-635E18.9, SLC7A2, NGLY1, TUBE1, CHKB, NSUN5P2, RP11-302M6.4, RP11-15J10.1, RP11-1070B7.1, SEM1, DDX55, HSPB6, OFD1, JAM2, ORMDL1, LHFPL6, PTGR2, KRTAP5-8, LUC7L2, SCN11A, RP11-38C17.1, OR5AR1, FYRD1, ZBTB14, FNBP1L,
MED14, KLHL3, MTND4P34, BUD13, RP13-104F24.1, VCF2, DNAJC21, TERF2IP, STX18, PKP4, PMP22, STIM2, ZNF691, BTN2A2, ZMAT1, TTC1, TMEM268, DEMA1, KCTD3, ZNF204P, GIMAP7, CTC-359D24.3, JHY, SDR42E1P5, HOXA2,
NPM1P13, PER3, GSTM2, UFD1, ZC3H13, PIGC, NKTR, NNAT, PRPF38A, MTATP6P1, LRRC39, LRRC8C, PTPN12, SCAF4, GGA2, DCAF5, ARV1, EIF2B1, GPATCH8, RMP64, OGA, GPBP1L1, RBM5, OR7E7P, RTN3
